# protein retention in ER lumen

Organism: Xenopus laevis
Source: Gene Ontology annotations
Aspect: biological process
Evidence codes: IEA electronic annotation

The retention in the endoplasmic reticulum (ER) lumen of soluble resident proteins. Sorting receptors retrieve proteins with ER localization signals, such as KDEL and HDEL sequences or some transmembrane domains, that have escaped to the cis-Golgi network and return them to the ER. Abnormally folded proteins and unassembled subunits are also selectively retained in the ER.

Genes annotated directly: acts upstream of or within, IEA (5):
- kdelr1.L (KDEL endoplasmic reticulum protein retention receptor 1 L homeolog)
- kdelr1.S (KDEL endoplasmic reticulum protein retention receptor 1 S homeolog)
- kdelr2.L (KDEL endoplasmic reticulum protein retention receptor 2 L homeolog)
- kdelr3.L (KDEL endoplasmic reticulum protein retention receptor 3 L homeolog)
- kdelr3.S (KDEL endoplasmic reticulum protein retention receptor 3 S homeolog)

Identifier: GO:0006621
Parent terms: is a maintenance of protein localization in endoplasmic reticulum
